Organism: Homo sapiens
Source: Enrichr library GO Biological Process 2026
Set type: genes annotated to a Gene Ontology biological process
Resource: http://www.geneontology.org/

Genes (67):
IL12A, LILRB2, CD6, AIF1, PNP, VCAM1, IL23A, CCDC88B, NR5A2, PYCARD, HHLA2, CD46, PTPRC, HLA-DMB, CD70, IL23R, TNFRSF13C, IL1B, FADD, CD40LG, CD24, ICOSLG, IL21, IL12B, ANXA1,
TFRC, HMGB1, NCK1, ZP4, IL6, CD80, CLECL1, CCR2, CCL5, CD86, PPP3CA, CD274, IL12RB2, ZP3, IGF2, IGFBP2, SLC7A1, CD28, NCKAP1L, IL2RA, TNFSF4, HLA-DPB1, LEP, AGER, IL18,
CD209, CD1D, IL15, HLA-DPA1, IL6ST, NCK2, CD3E, EBI3, IL4, IL2, TMIGD2, IGF1, IL12RB1, PDCD1LG2, CD276, CCL19, TNFSF9

Set: Positive Regulation of T Cell Proliferation (GO:0042102)
